GO term: positive regulation of photoreceptor cell differentiation
Species: Rattus norvegicus
Database: Gene Ontology annotations
Description: Any process that activates or increases the frequency, rate or extent of photoreceptor cell differentiation. An example of this process is found in Drosophila melanogaster.
Identifier: GO:0046534
Synonyms: positive regulation of photoreceptor differentiation; up regulation of photoreceptor cell differentiation; up regulation of photoreceptor differentiation; up-regulation of photoreceptor cell differentiation; up-regulation of photoreceptor differentiation; upregulation of photoreceptor cell differentiation
Parent terms: is a positive regulation of neuron differentiation; is a regulation of photoreceptor cell differentiation; is a positive regulation of multicellular organismal process
Regulates: positively regulates photoreceptor cell differentiation
Aspect: biological process
Evidence codes: IDA direct assay; IEP expression pattern

Genes annotated directly (2):
- Crx (cone-rod homeobox): involved in, IEP PMID:16799048
- Shh (sonic hedgehog signaling molecule): involved in, IDA PMID:9236238
